Organism: Homo sapiens
Source: ChEA3 tissue library, prostate
Content: genes co-expressed with the factor in samples of this tissue

Co-expressed genes (300):
TP73, PARS2, KTI12, MANEAL, ZNF691, GPATCH3, TOE1, MECR, C1orf216, KDF1, ZSCAN20, AUNIP, OSCP1, CPLANE2, MED18, EXO5, ZFP69B, SNRNP40, DMBX1, TXLNA, ANKRD13C-DT, UBIAD1, TTC4, ATG4C, ATXN7L2,
ANKRD65, DCLRE1B, ZNF215, PSRC1, ZMYND12, EFCAB7, MUTYH, MMEL1, CFAP276, PPM1J, SPAG17, CCDC163, ZNF593, ZMYM1, EPHX4, RP11-58A11.2, RP4-740C4.5, TEX38, IQCC, RP11-490K7.4, FPGT, AP4B1, FTH1P1, DFFB, RP11-767N6.2,
TRIT1, AKR7L, RPS15AP10, SMIM12, TRMT13, BEST4, AK2, GJA9, WDR77, PPIH, MED8, CENPS, PIGV, PPIE, C1orf210, DIO1, BMP8A, RAB42, C1orf50, PPIEL, ERI3, ST7L, CENPS-CORT, RPA2, YRDC,
B3GALT6, IFT25, AGMAT, AMIGO1, PANK4, TLCD4-RWDD3, TSSK3, WNT4, SMPDL3B, TEKT2, HCRTR1, SPATA1, RP11-244H3.4, GPR61, SLC45A1, CD101, SMIM1, ADPRS, NPPA, THAP3, ELOA, CFAP57, AKR7A3, DPH2, HENMT1,
MATN1, RAD54L, FAAHP1, ORC1, FAM167B, TRNAU1AP, FRRS1, CYB561D1, SLC66A1, CCDC17, PLPPR4, CCDC24, CTNNBIP1, MCOLN2, AC008759.1, TNNI3K, TFAP2E, OXCT2, TAFA3, GFI1, DYNLT4, SYT6, FOXO6, IL23R, KIF17,
CALML6, TRAPPC3, LRRC40, TYW3, MYCL, C1QTNF12, TMEM61, GPX7, WRAP73, TAS1R3, CEP85, DISP3, UBE2FP3, PPP1R8, CYP4Z1, SLC35E2A, MIIP, CORT, FAF1, RSPO1, RNF220, ST3GAL3, CIROZ, RP5-864K19.6, SLC25A34,
LZIC, ELOCP19, RHBG, MAD2L2, RP5-1052I5.2, TMEM201, OMA1, ANKRD13C, PLA2G5, SIKE1, ERICH3, ANO7L1, ARMH1, CD164L2, AKR7A2, E2F2, KCNA3, DCDC2B, TEX46, ZNF684, COA7, EXTL2, C16orf95, EIF2B3, CLCC1,
TMEM39B, TRIM45, ZFP69, KANK4, GPR3, CLCNKA, AKR1A1, PERM1, C1orf174, DIRAS3, RP11-486B10.4, FAM229A, EXTL1, GMEB1, CYP2J2, CCDC28B, FAM110D, SLC6A17, BMP8B, RP4-635E18.9, SNIP1, COL24A1, OVGP1, HES5, RP11-345P4.6,
ITGB3BP, SASS6, TMIGD3, AIRIM, TNFRSF18, UTP11, EVA1B, PPCS, ALX3, RHBDL2, CPT2, LSM10, PUSL1, TAF13, DPH5, WARS2, NSUN4, UBL4B, KCNQ4, CSMD2, ADORA3, MUL1, AC090154.1, MASP2, BCL2L15,
PEF1, IAPP, TAF12, IL22RA1, ARHGEF16, IL12RB2, ATP6V0B, CHD5, TAL1, PDIK1L, SVBP, DDX20, UBE2J2, TBX15, GIPC2, TMEM53, LRIF1, SLC30A2, RHCE, KCNA2, RBP7, HMGCL, PRDM16, CTRC, ZYG11A,
GABRD, RTCA, LURAP1, PLEKHN1, ST6GALNAC3, MDS2, KLHL27, PEX14, FPGT-TNNI3K, FNDC5, PHF13, PRKCZ, FCN3, DDX11L9, C1orf52, RP5-1056L3.3, HTR1D, XKR8, PIGK, ZSWIM5, ZBTB48, FAM43B, CFL1P6, PLA2G2D, SLC2A7,
CTH, TTF2, C1orf159, GPN2, DNASE2B, ABCA4, SCNN1D, CPTP, CFAP144, SYPL2, TMEM240, MMP23B, MORN1, ZBTB17, GALE, SF3A3, RER1, HDAC1, HSPE1P8, CAMTA1, AK5, GJA4, PTPN22, ZMYM6, ZNF683

Transcription factor: ZNF485 (zinc finger protein 485)
